GO term: positive regulation of lung alveolus development
Species: Mus musculus
Database: Gene Ontology annotations
Description: Any process that activates or increases the frequency, rate or extent of lung alveolus development.
Identifier: GO:1904655
Synonyms: positive regulation of alveolarization; positive regulation of alveologenesis; up regulation of alveolarization; up regulation of alveologenesis; up regulation of lung alveolus development; up-regulation of alveolarization
Parent terms: is a positive regulation of developmental process; is a positive regulation of multicellular organismal process; is a regulation of lung alveolus development
Regulates: positively regulates lung alveolus development
Aspect: biological process
Evidence codes: IMP mutant phenotype

Genes annotated directly (1):
- Wfdc2 (WAP four-disulfide core domain 2): involved in, IMP PMID:31562139; IMP PMID:31780266
